evoked postsynaptic amplitude reduced
Caenorhabditis elegans, WormBase phenotype annotations

The amplitudes of synaptic currents that are elicited by firing an action potential in a population of axons are decreased, compared to those observed in control animals.

Identifier: WBPhenotype:0001317
Parent terms: is a evoked postsynaptic current variant

Genes whose perturbation gives this phenotype (9):
- dyc-1 (Dystrophin-like protein 1): (allele) WBPaper00039987
- slo-1 (BK channel;Calcium-activated potassium channel slo-1): (allele) WBPaper00039987
- stn-1 (Syntrophin-1): (allele) WBPaper00039987
- syd-2 (Liprin-alpha): (allele) WBPaper00038253
- dys-1 (Dystrophin;Dystrophin-1): (allele) WBPaper00039987
- syd-9 (Zinc finger protein syd-9): (allele) WBPaper00027711
- apa-2 (AP-2 complex subunit alpha): (allele) WBPaper00042286
- rab-3 (Ras-related protein Rab-3): (allele) WBPaper00027711
- dyb-1 (Dystrobrevin-1): (allele) WBPaper00039987
